Organism: Homo sapiens
Source: Enrichr library Rummagene signatures
Set type: gene sets mined from supplementary tables of open-access papers
Resource: https://rummagene.com/

Labelled down (1186):
SLMAP, YME1L1, PDIA5, TTC39C, PACSIN2, KIAA2012, ASCC2, C2CD2, CEP295, ATXN10, ZNF248, RIMS1, RANBP17, MTHFD2L, EIF3H, PPP5C, METTL3, EPHX2, CDH4, LCMT1, PHF14, DYNC1LI1, CLASP2, KMT2E, HIKESHI,
SLC17A5, SMARCAL1, RANBP2, UNC13B, C2, DNAH5, PRKAR2A, RAB7A, CIRSR, GFPT1, NBEAL1, DIP2C, MPND, LUC7L, NFIX, ACACA, INTS10, REXO4, TNPO3, STK39, TOM1, ZNF569, ACIN1, CARNMT1, SLC4A4,
HECTD4, XPO1, SLAIN2, THSD4, DCDC2, DLGAP1, MCCC1, DOCK5, CAMLG, ARMH3, STXBP3, PTPRM, PDCD4, NCOR1, SAP130, AFG1L, PDCD6IP, MGRN1, MRPS35, ASH1L, DPY19L2P1, ZNF410, UBE2Q2, MYSM1, RHEB,
KARS1, LRRC37A3, EPB41, PMFBP1, ZNF207, EFCAB3, PABPC1L, CATSPERE, CCDC169-SOHLH2, CBFA2T2, RILPL2, ADPGK, SRCAP, ARHGEF12, LRRC36, KNTC1, CAMSAP1, HAUS6, PHTF1, CDC73, TUFT1, MYCL, MAP7, MCM9, PRKCA,
FLVCR1, RPS4X, CDR2, CGNL1, REV1, GCN1, USP33, ZNF382, RHPN2, PRRC2C, ADSL, PDE3B, CHD9, FBL, VXN, VTI1B, NT5C2, UBXN4, ESRP2, SNX27, PHF8, SAE1, CEP43, C2CD5, CBLL1,
MSI2, DNAJC2, SRRM1, ANKRD17, STAT3, ATRX, TMEM138, ZZEF1, SMC5, MYO9B, HIBADH, KDM4C, LRRFIP2, FN3KRP, XPNPEP3, COP1, SLTM, PATJ, CRYM, FKBP8, ABCF1, ANKAR, RARS1, ELP2, CADPS2,
SYTL1, OSBPL9, TLK1, ZNF266, RNPS1, CTBP1, USP42, HBE1, CUX1, PRH1, SPIDR, CCDC138, CDK5RAP2, APBB2, SLC30A9, MTMR14, BBX, TRIO, FASTKD1, PTGR1, ITGB2, ERC1, ANKRD44, BCL7B, ETFA,
EXTL3, SENP6, UBXN2A, PHACTR2, PSD3, TNXB, NUCB1, POLK, AKAP12, CAPRIN2, TAF4, FAT1, ATP6V1D, RREB1, CHD2, PHC3, SMARCD2, PTPA, UNC80, PAK1IP1, ZNF652, RNF41, BEND3, ZNF709, EVI5,
NOMO2, PIR, AP3S2, AGGF1, KDM4B, KIF5B, IQGAP2, ST14, PKP4, RNF213, WDR45B, MAGI1, BMP2K, ABCC1, EIF4G3, KDM5C, ZFAND6, SIMC1, MUC13, ROCK1, LCORL, CNST, DHX8, CCNT2, TUBGCP5,
RNF111, TRIM33, WDR1, KMT2C, DPY19L2P2, RANBP9, TENT2, RASSF8, BCAS3, FRAS1, KPNB1, CCDC9, SCAPER, PRIMPOL, TMEM50A, DHTKD1, TMEM62, SNAP91, LRRC37B, HEATR5A, PPP1CB, NOMO1, NAV3, WDR59, SETD2,
FAM13C, LRCH3, POP1, ZNF493, ATF6B, VASH2, BMPR1B, YAP1, RNF168, INPP5B, TRMT2B, GNG2, BIRC6, TBCE, PAPOLA, TAOK3, BRD3, EIF5B, IGF1R, ZC3H14, MBP, TSLIG1, ZNF398, USP9Y, PRKCE,
SMARCA2, PPP2R3A, ANAPC1, PHKB, CTNND1, ZDBF2, HP1BP3, NIPSNAP2, CLEC16A, KAT6B, USP5, CYP51A1, OPHN1, DYM, CABYR, EMSY, TSGA10, TADA2A, TMEM132D, MYO6, SHKBP1, BET1L, SACS, VPS13D, ZNF277,
TERF2, FNBP1, PUM2, TYW1, UBP1, KRT8, SANBR, PIWIL1, ARIH2, ASAP1, ZMYM4, PDE10A, HNRNPCL4, DLG5, RCC2, RALGAPA1, SYMPK, KDM1A, CHD1, CCDC180, ARID4A, MORC3, EEA1, ANKH, CSPP1,
ELF1, CCDC7, MAST4, NINL, TMEM165, CTNNBIP1, KIAA1549, RTF1, SEC62, ELMOD2, SCAP, COBL, ABHD2, BICDL1, TRAPPC8, NSD2, SMAD4, MAPKAP1, ABAT, PCNP, TTLL5, PHAX, ACP3, RABEP1, PHACTR4,
SPATS2, TUBGCP4, PDE8A, KIAA0232, MAD1L1, GTF2IRD2B, PSEN1, MTCH2, RERE, TAOK1, CROT, NUP155, SMURF2, AMOTL1, CCDC66, NOS1AP, TLE4, PLCXD1, SETDB2, NEDD4L, DROSHA, POMT1, BCAS1, CCNY, DAP3,
CBLB, WBP2NL, GFM2, ZNF142, CCNJL, COL26A1, LRRC37A, PPP1R13B, SLC39A8, ZNF394, PPP6R2, ARMC8, SUCLG2, ZNF423, MDGA1, MYH10, AMD1, ZRANB1, EXOSC5, SIPA1L2, KLHL27, SWAP70, FRMD4A, CDK5RAP1, PRMT2,
TNRC18, ATP6V1E1, DSN1, ERCC6L2, ZNF516, COBLL1, WDR37, MED29, ATP7A, CCDC146, RPS6KC1, ZNF407, SPATA13, LRMDA, DCUN1D5, VPS51, BRD10, DNMT1, SRSF4, ACACB, FOCAD, SETD3, NEFH, PHC1, SCAMP1,
FCSK, TCERG1L, VPS11, ITSN1, GNB1, ARIH1, KDM3B, TBC1D8, TMCC1, ATF7IP, WASHC5, DENND1A, GDPD1, MTCH1, VMP1, FARSB, CREBBP, CFAP70, ZNF276, CCZ1B, NOMO3, RHBDD1, UTRN, PWWP2A, CAST,
PPFIBP1, KDM5A, SIPA1L3, ATAD5, PRB2, LARGE1, BAZ1A, SLF2, DDX46, NASP, DTNB, UBN2, MFN2, TOM1L1, CDK19, GTF2IRD2, ARSG, ZCCHC2, AKR1A1, CCT4, PFDN2, RMDN3, PLCG2, SUN1, MLH3,
FAM133A, NUP42, NEK1, ST7L, SLC30A4, GABPB1, NCOA2, MED23, GOLGA1, CPEB3, MAML1, MTCL1, POLR2E, GRHPR, RUFY1, SH3GLB1, TBC1D1, SDAD1, DPP8, UBAP2, IFT46, DDX50, EPS15, DAZ1, NDRG3,
CALD1, GRK3, ZC3H7B, DST, MAML2, ZDHHC5, RUFY2, GRHL2, SGTA, SLC43A1, SGPL1, NWD1, PIH1D1, MARK4, BTAF1, MRTFB, SHROOM2, ACSM1, FAM120A, ADCK1, FRA10AC1, CHD8, RCAN3, NUDT9, DGKD,
CHD6, DOCK4, EIF3A, TRIM58, LUC7L3, NACA, YAF2, SNX11, AKAP10, ARHGAP10, TSLIG3B, LZIC, NCAPD3, UTP14C, PSMA3, ITPKC, ATP9B, IFT54, PRRC2B, ZNF292, EXO5, STRBP, HGS, TMEM131, ARFGEF3,
BLTP1, ARHGAP8, GCC2, PPP1R21, CARMIL1, TBCD, FANCL, MID1, SHPRH, CHAF1A, KATNIP, WDR20, NEK4, CEP70, RALBP1, PTK2, PRKG2, PACRGL, CNOT1, PDS5A, SMN1, AFDN, TMLHE, AKAP13, HABP4,
CTDP1, TTC8, SFXN5, FBXW4, HIPK2, THADA, ZNF827, GPATCH3, NBAS, PDCL, GABPB2, BRAF, DARS1, RRN3P2, PRUNE2, ANTXR2, EML5, PILRB, BABAM1, LIFR, TSEN2, GOLGA2, CFAP61, CCDC88C, LARP1,
VPS37A, CRY1, DISC1, ITGB8, TMOD3, NSMAF, GSE1, KREMEN1, ZDHHC20, CTC1, MTG1, RPL3, CCDC88A, MFSD2A, RALY, SH3RF1, ARHGEF9, ANKHD1, SOCS7, CWC27, HOOK3, TIA1, TPM4, ACAP2, UBE4B,
MPHOSPH9, TDG, KHDC4, RELL1, KPNA1, FOXO3, LDLRAD3, ATP9A, RIC3, CAVIN1, ARFGEF2, FDX1, KDM8, TFDP2, SDK1, JCAD, TEX2, DMXL1, DNAH8, SERINC5, ERI3, IVD, SAFB, WDPCP, DPY19L2,
TNRC6C, ZCCHC17, PHTF2, SEPTIN6, HSPA4, MEAK7, LARP4, FGGY, NUP98, CEP170, IFT140, PLEKHM2, DAZ3, SLCO5A1, HPS5, ASZ1, TFAP4, SIRT5, PNISR, SLC44A4, AFG3L2, TESK2, GIT2, GPI, DHRS3,
PAN3, MIER1, ABCC4, IFT88, USP48, SLC22A3, CREB3L2, NFE2L2, DHX34, PPP4R3B, FNIP1, MAML3, IARS1, DDI2, SGCZ, KCTD3, SMS, EMC2, MAN1A2, UTP14A, LRCH1, ZNF426, SCAF4, ZNF608, TTLL12,
MYO10, NUMA1, LMO7, SCNM1, SETBP1, PRUNE1, PRB4, FAM117B, DCAF7, CEP162, GPATCH8, PIK3R3, KLC1, MRRF, PRKRIP1, EPHA5, CCDC40, DLAT, KIAA0319L, FIP1L1, BICD1, CAMTA1, KIAA0930, ZC3H18, HSPH1,
MARK1, TM9SF1, CUL4A, TMPRSS2, SPAG16, CAMSAP2, SMAD2, CCT6A, DEAF1, CAPRIN1, NFIB, NUP214, MTDH, PPP1R13L, SETD5, TMC5, MED13L, XRCC5, ZNF532, TMTC2, PRPF3, IDE, CWC22, SIN3A, PPA2,
MNT, ZNF562, PDIA6, EHBP1, REPS2, PCNT, NPRL3, TRIOBP, EIF4B, UBAP2L, SPATA6, WWTR1, TCF25, HNRNPM, SLC25A27, GPHN, KANK2, LDLRAD4, NPHP4, BNIP3, CCDC126, UBQLN1, TUT7, SRFBP1, GNB2,
ZNF841, IP6K2, WIPI1, NCAPG, DDX21, OTULIN, MCTP2, CADM1, HOMER2, FARS2, FAM13B, GUCY1A1, ZDHHC3, DNAJB12, FBXO7, NAALADL2, KIF13A, PPP6R3, LRRC37A2, GLS2, FADS2, CD2AP, GGA3, DOCK7, SAR1A,
SCP2, TPD52, PPP2R5A, GK5, DNAH7, SATB1, KHDRBS1, UBR5, STX6, SLC35F5, DAZ2, KANSL1, CHPT1, DOP1B, BRD1, LONP2, TRAPPC11, GNL1, WDR27, PTPN2, MAP2K4, DCP2, NVL, DDX52, ZNF236,
PRH2, INPP4B, UNKL, RNF34, RYK, PUM3, TEX14, ALMS1, FAM133B, GARNL3, TTC3, SNX19, DOCK1, ZFAT, CEP350, TRRAP, MCM3AP, CDK8, IQUB, ST6GAL1, IFNLR1, ZCCHC7, TEX9, MPPED2, SLC45A4,
HAGH, TRMT13, RRN3, DYNC2I1, SPATS2L, KATNAL2, PRIM2, CCDC91, RPRD1A, CLIP1, MGA, SRGAP1, TRPM8, R3HDM2, AKAP7, CACNB4, KDM5B, SMARCC1, SPECC1, YPEL2, CPLANE1, LARP1B, TBC1D2B, MYCLP1, TRUB1,
ATP8B1, PKP1, PARD3, SPG21, MYO9A, PHF6, RHPN2P1, NFIA, KIF1B, IFT81, NCOR2, VGLL3, PDXK, ZNF346, SMARCA4, RAB11FIP1, GRB10, TDRD9, CBLL2, UMPS, WWP1, SLC25A16, BPTF, RUFY3, RIPK1,
IFT74, GPHRA, EIF3CL, NRDC, PPFIA1, EED, ANAPC7, RSBN1L, RABGAP1, GPHRB, SEC63, L3MBTL4, HIF1A, MIGA1, UIMC1, CFDP1, MON1B, IQCK, ZNF600, CFAP69, TNXA, PHF20, ARHGEF26, PRDM5, BRWD1,
CUL3, TASP1, ITGB3BP, GOLPH3, MAPK1, FANCI, MLPH, ZFHX3, TUSC3, ESYT2, TMC1, ARFGAP3, ZBTB40, CLIP2, PITPNM2, MYCBP2, PSMC3, SCAF11, KAT7, AZIN1, RASA2, DAZL, ARID1A, SPAST, MED13,
CSDE1, GARIN1A, RSF1, SMARCB1, TRIP12, LRP6, MRPL41, TP53BP1, FBXO42, SRP72, FAF1, FAIM, UQCRC2, KTN1, EFCAB14, PTPDC1, CGN, DOCK3, STEAP2, TET3, ZNF880, CEP85, USP3, CCDC134, ZC3H13,
MTA3, HDGFL3, PUM1, EHMT1, STK24, GPR107, GATAD2B, METAP1, DLGAP4, RAD52, HS2ST1, FDFT1, FAM193A, TIMMDC1, TTC7B, ATE1, MARCHF7, STRN3, CHD3, CCZ1, UBE2D2, ASXL2, AFF4, USP7, AATF,
DNAJC7, GOLGA4, LPAR3, ERBIN, TEAD1, UBR2, USP1, CEP95, MTUS1, COPA, FAM169A, ANKRD12, NEMF, FKBP5, FARSA, ADARB1, DHX16, TBC1D12, ZFR, RAB36, SRGAP2, SCMH1, MEI1, PRB1, NANS,
AARS1, PTMA, SLC38A1, STAC3, MYO1E, ZC3HC1, ADGRG2, FGD4, NUDT4, HLCS, RHOBTB3, PGGT1B, REPS1, NUP153, CKAP2, SAFB2, DAZ4, SMARCD1, STUB1, HLTF, CDYL2, FUNDC1, KIAA1217, PPP1R1B, ABR,
APC, RPAP2, ZNF267, XRN1, MVB12B, CCDC34, SMARCC2, HECW1, COG4, ANKHD1-EIF4EBP3, SEC24A, ATP5F1C, CLN3, HADHA, PARK7, VAPA, RAB2A, INO80, CEP57, EEF2, TRADD, PTN, PPM1B, TAB2, ORC3,
CAPZA1, HNRNPCL2, SLC9A2, NDUFS4, CCNG1, RDX, CCT2, CDYL, ELK4, HMG20A, PPP1R12B, SEC23B, JARID2, WDR70, P3H2, FTO, SCAF8, CPSF6, CCSER2, SLC29A4, HNRNPCL1, PBRM1, TTBK2, ZNF561, PCCA,
HUWE1, SOHLH2, PLEKHA5, L3MBTL3, WWC2, RBM6, ZMYM6, FAM13A, CKAP5, CCDC125, WDFY3, ARB2A, OGG1, SUSD1, ZNF836, LARP4B, RAB11A, DEK, MCU, HAT1, FARP1, CELF1, PHF11, NR2F1, DDX3Y,
NDUFS1, LIMCH1, TENM1, COL12A1, SEPTIN10, WWOX, HNRNPC, RILPL1, FOXP1, ELL2, LONRF2, RABGEF1, SGMS1, TOGARAM1, SMC3, RBM39, CDKAL1, HELB, GNL2, ZDHHC7, CRKL, FNBP1L, VRK3, SFMBT2, USP31,
MTCL2, USO1, DDX17, SMN2, LUC7L2, LCN9, ASTN2, HELZ, ACER2, KRABD5, UBC, GMIP, BAIAP2L1, AOX1, TSPAN15, ALG8, GAPVD1, EXOSC1, MIB1, TCEA1, VAPB, SOS2, BRAP, GTF2I, EIF3C,
ZNFX1, PRB3, NEDD8, LRBA, FAM114A2, RPRD2, TYW1B, SP100, ANKS1B, PDIA3, PLXNA1

Set: PMC9475344-Supplementary Data.xlsx-down groupP-2 Vs groupH-2-Unnamed 26
Study: PMC9475344
